Compound: PD158964
Species: Homo sapiens
Database: Probes & Drugs

Targets (16):
- GABRA1 (gamma-aminobutyric acid type A receptor subunit alpha1): biochemical pActivity 5.38
- GABRA2 (gamma-aminobutyric acid type A receptor subunit alpha2): biochemical pActivity 5.38
- GABRA3 (gamma-aminobutyric acid type A receptor subunit alpha3): biochemical pActivity 5.38
- GABRA4 (gamma-aminobutyric acid type A receptor subunit alpha4): biochemical pActivity 5.38
- GABRA5 (gamma-aminobutyric acid type A receptor subunit alpha5): biochemical pActivity 5.38
- GABRA6 (gamma-aminobutyric acid type A receptor subunit alpha6): biochemical pActivity 5.38
- GABRB1 (gamma-aminobutyric acid type A receptor subunit beta1): biochemical pActivity 5.38
- GABRB2 (gamma-aminobutyric acid type A receptor subunit beta2): biochemical pActivity 5.38
- GABRB3 (gamma-aminobutyric acid type A receptor subunit beta3): biochemical pActivity 5.38
- GABRD (gamma-aminobutyric acid type A receptor subunit delta): biochemical pActivity 5.38
- GABRE (gamma-aminobutyric acid type A receptor subunit epsilon): biochemical pActivity 5.38
- GABRG1 (gamma-aminobutyric acid type A receptor subunit gamma1): biochemical pActivity 5.38
- GABRG2 (gamma-aminobutyric acid type A receptor subunit gamma2): biochemical pActivity 5.38
- GABRG3 (gamma-aminobutyric acid type A receptor subunit gamma3): biochemical pActivity 5.38
- GABRP (gamma-aminobutyric acid type A receptor subunit pi): biochemical pActivity 5.38
- GABRQ (gamma-aminobutyric acid type A receptor subunit theta): biochemical pActivity 5.38
